decreased systemic vascular resistance
Mus musculus, Mouse Genome Informatics, Mammalian Phenotype annotations of single-gene genotypes

reduction in the normal force opposing blood flow in the peripheral blood vessels

Identifier: MP:0004879
Synonyms: decreased SVR; reduced systemic vascular resistance
Parent terms: is a abnormal systemic vascular resistance

Genes whose perturbation gives this phenotype (2):
- Stk39 (serine/threonine kinase 39): Stk39<tm2.1Arte>/Stk39<tm2.1Arte> PMID:25994507
- Apoe (apolipoprotein E): Apoe<tm1Unc>/Apoe<tm1Unc> PMID:11045969
